# Gastrointestinal Lymphoma

Organism: Homo sapiens
Source: Harmonizome dataset DisGeNET Gene-Disease Associations
Set type: disease
Association: gene-disease associations curated from genetic association studies
Measurement: genetic association by data aggregation from genome-wide association and other genetic association studies

Genes (8):
BIRC3, IGH, MALT1, MAP3K20, MYC, NBN, NLRP2, P4HB

Link: https://www.disgenet.org/browser/0/1/0/C0740372
